PMC4885862 F3
Homo sapiens, Enrichr library PFOCR Pathways 2023

Study: PMC4885862
Set type: genes read from a pathway figure of a published paper
Resource: https://pfocr.wikipathways.org/

Genes (11):
ARID1B, LRP6, PORCN, KLHL12, DAZAP2, RAC1, IRF2BP2, WNT5A, KDM6B, VPS29, FZD5
